Organism: Homo sapiens
Source: Enrichr library Rare Diseases GeneRIF Gene Lists
Set type: genes associated with a disease
Resource: https://www.ncbi.nlm.nih.gov/gene/about-generif

Genes (10):
TNIP1 TRUB1 TP53 GAR1 TERT RUVBL1 NOP10 TERC DKC1 RUVBL2

Gene set: Dyskeratosis congenita X-linked
